Organism: Gallus gallus
Source: miRDB v6.0
Method: targets predicted by MirTarget, scored from 50 to 100; a score above 80 is most likely real

Predicted targets, score 80 to 90 (204):
ABHD3, ACTB, ADRA1D, AGPAT4, AHR1A, AIG1, ALCAM, ALDH7A1, AMMECR1, ANTXR2, ARFGAP3, ARVCF, ATP6V0A2, BCLAF3, CACNB2, CACNB4, CADPS2, CBLN2, CCNF, CCSER1, CD274, CD99, CDK6, CDKN2AIP, CDKN3,
CEP85, CFC1, CFL2, CHD1, CHP1, CLCN6, CLIC4, CLIC6, CNTN3, CPOX, CPTP, CREB1, CRLF3, CYP2U1, DENND6A, DHCR24, DHRS11, DIXDC1, DNAJC1, DPYSL3, DSG2, EAF1, EIF3J, EMB, EMP2,
ENTPD3, EPHX3, ETV1, EYA4, FAM177A1, FAM219A, FAM78B, FAR1, FBXO30, FKBP9, FNBP1L, FOXK1, FSTL1, GAS2, GCN1, GIT2, GJA4, GPD1L, GPR22, GPR85, HBP1, HIPK3, HTR4, IBA57, INA,
ITGA8, JAG2, JAKMIP3, JAZF1, KCNQ5, KDF1, KIAA0930, KIF13B, KLF13, KLF9, LARP1B, LATS1, LEPROT, LONRF1, LPCAT3, LYPD1, MAN1A2, MAP3K9, MAP7, MAPK12, MAPK14, MARCHF8, MCTP2, MED26, MINAR1,
MITF, MLLT3, MSN, MTF2, MTMR12, MTNAP1, MYO10L, MYPN, MYRIP, NAV3, NDST3, NEDD9, NFIB, NOLC1, NOXO1, NRP2, NUSAP1, OSBPL5, OSBPL6, OSTC, OTUD1, PAIP2B, PANK3, PAPD5, PARP9,
PDCD10, PDE3B, PDE7A, PDP2, PEDS1, PHF21B, PIAS1, PIK3C2A, PLCE1, PLEKHG7, PLS1, PMAIP1, PPTC7, PRKAB1, PTPN1, PTPN3, QDPR, QKI, QSER1, RAB39A, RAP2A, RAP2B, RAVER2, RBKS, RBM10,
RBM24, RCOR1, REEP1, RHOU, ROR1, RRAD, RYR3, SAR1B, SBK1, SBSPON, SCAF11, SCAMP4, SCIN, SEC61A2, SEC62, SLC16A9, SLC35B1, SLC38A12, SLC41A2, SLC6A2, SLC9A3, SLC9A6, SLK, SMAD5, SNAI2,
SPOPL, SPPL2C, SRPRA, SSH1, SUGT1, TAB2, TAF9, TLL1, TM9SF2, TMCC3, TNFSF15, TRIM45, UBA6, UBE2V2, USP48, VAMP1, VHL, VSIR, VSNL1, WASF3, WDR11, WDR41, WNT11, XYLT1, ZCCHC14,
ZCRB1, ZFPM2, ZNF292, ZNF654

Predicted targets, score 90 to 100 (149):
SLC7A14, CLUAP1, HHEX, ADAM8, RASSF8, RNF216, NXT2, DESI2, KATNBL1, NOL4, SNCAIP, RAI14, RBMS3, LRIG1, SDCBP, RALA, RALGPS2, MBOAT2, CD276, AMOTL1, AFF3, EDN1, SLC16A1, UBR3, EIF4G2,
LANCL3, SEC23A, ANXA11, HDAC4, SEC22B, ACSL1, FZD6, TCF3, MPC1L, PRTG, NCOA7, P4HA1, NFATC1, EPHA3, MAPRE1, ELL2, OSBP2, TROVE2, UBOX5, SNIP1, CBLN3, OSBPL3, TXNDC5, FBXL7, SLC4A7,
KLHL28, VAT1, SUCLG2, NOM1, DMD, CHSY1, DYNLT3, MYO9B, SLC35A1, PRRC1, ZNF503, MYH10, TRERF1, STAG2, NR3C2, LCP1, GRPEL2, PTBP1, C4H4ORF46, CADPS, IFNGR2, WASF2, SEPTIN11, ROCK2, KLF4,
ARHGDIA, MYL12B, PTPN12, CDH11, SIX5, TMEM263, DTX2, ACAA2, PDK3, LMX1A, ROCK1, CCDC28A, SLC35B2, ARHGEF3, MAGT1, ITPR3, EGR1, PRKAA2, TMEM271, CNKSR2, ELOVL5, OMA1, AGO1, SERINC2, USP35,
RFX4, STK4, B4GALNT3, VAT1L, ANKFY1, VAMP7, TMEM72, CLDN5, ARL5B, GRIA4, SUSD3, BTBD10, UGCG, CD164, RBBP8, NR3C1, ANO6, OXSR1, PARP16, MYLIP, SETBP1, STK38, RASD2, LRRC1, RWDD4,
RBMS1, KLHL17, FAM78A, CADM2, VPS4B, RRBP1, ZCCHC24, CLIC5, RPIA, PRKAG2, LOC396477, ASB1, PLCXD3, MYORG, ELK4, ATP6V0E1, ELAPOR2, C1GALT1, XKR6, SLC35F5, ESYT2, CNTN1, ZNF800, ANXA7

Transcript models since retired from RefSeq, score 80 or more (110):
- XM_015280870
- XM_015282619
- XM_015289953
- XM_004939433
- XM_015281790
- XM_015300062
- XM_015284279
- XM_015275671
- XM_015297204
- XM_425553
- XM_015283496
- XM_015287297
- XM_015284294
- XM_015287293
- NM_001030913
- XM_015290718
- XM_015284293
- XM_015300069
- XM_015284338
- XM_015284303
- XM_015280046
- XM_015278623
- XM_015275164
- XM_015292337
- XM_015296781
- XM_015292001
- XM_015276311
- XM_015275168
- XM_001235392
- XM_015280082
- XM_015276099
- XM_015290287
- XM_015290033
- XM_015284690
- XM_015296332
- XM_015285133
- XM_004938762
- XM_015294033
- XM_015280077
- XM_015300070
- XM_015284339
- XM_015291181
- XM_015300067
- XM_015301090
- XM_015287294
- XM_015285681
- XM_015286890
- XM_015281210
- XM_015280079
- XM_015295971
- XM_015272640
- XM_015287292
- XM_015285389
- XM_015296363
- XM_015287298
- XM_015283382
- XM_015291944
- XM_015275161
- XM_015283899
- XM_004942018
- XM_015276101
- XM_015287300
- XM_015287295
- XM_015292971
- XM_015280344
- XM_015280823
- XM_015282141
- XM_004947438
- XM_004949695
- XM_015290719
- XM_015287669
- XM_015272641
- XM_015281412
- XM_015285132
- XM_015280081
- XM_015278344
- XM_015300068
- XM_015273517
- XM_015284560
- XM_015284841
- XM_015287296
- XM_015294578
- XM_015287299
- XM_015290375
- XM_015276314
- XM_015292497
- XM_015300061
- XM_015284341
- XM_015300064
- XM_001234658
- XM_015277974
- XM_015292124
- NM_205468
- XM_015290692
- XM_015276312
- XM_015286672
- XM_015289894
- XM_015275169
- XM_015287341
- XM_015289896
- XM_015275159
- XM_015300066
- XM_015283812
- XM_015276313
- XM_015287301
- XM_015289895
- XM_015283781
- XM_015289626
- XM_004935581
- XM_015282543

microRNA: gga-miR-124a-3p
